Hypocalciuric Hypercalcemia, Acquired
Homo sapiens, DisGeNET, all sources

UMLS: C1840348
Class: Disease or Syndrome

Score 0.1 to 0.3 (1):
- CASR (calcium sensing receptor)

Score below 0.1, mostly text-mined (12):
- PTH (parathyroid hormone)
- FZD4 (frizzled class receptor 4)
- LPAR3 (lysophosphatidic acid receptor 3)
- LGR6 (leucine rich repeat containing G protein-coupled receptor 6)
- MRGPRX3 (MAS related GPR family member X3)
- MRGPRX4 (MAS related GPR family member X4)
- GPR151 (G protein-coupled receptor 151)
- OXER1 (oxoeicosanoid receptor 1)
- GPRC6A (G protein-coupled receptor class C group 6 member A)
- MRGPRX1 (MAS related GPR family member X1)
- VN1R17P (vomeronasal 1 receptor 17 pseudogene)
- GPR166P (G protein-coupled receptor 166, pseudogene)
